# Positive Regulation of Response to Biotic Stimulus (GO:0002833)

Organism: Homo sapiens
Source: Enrichr library GO Biological Process 2026
Set type: genes annotated to a Gene Ontology biological process
Resource: http://www.geneontology.org/

Genes (47):
- ACOD1 (aconitate decarboxylase 1)
- ADAM8 (ADAM metallopeptidase domain 8)
- AKIRIN2 (akirin 2)
- BMP6 (bone morphogenetic protein 6)
- CCL5 (C-C motif chemokine ligand 5)
- CD180 (CD180 molecule)
- CD1D (CD1d molecule)
- CPT1A (carnitine palmitoyltransferase 1A)
- CYBA (cytochrome b-245 alpha chain)
- DHX9 (DExH-box helicase 9)
- DUOX1 (dual oxidase 1)
- EMILIN1 (elastin microfibril interfacer 1)
- EMILIN2 (elastin microfibril interfacer 2)
- EREG (epiregulin)
- FADD (Fas associated via death domain)
- FPR2 (formyl peptide receptor 2)
- GBP5 (guanylate binding protein 5)
- GRN (granulin precursor)
- IFI35 (interferon induced protein 35)
- IFNB1 (interferon beta 1)
- IFNK (interferon kappa)
- KAT5 (lysine acetyltransferase 5)
- LY86 (lymphocyte antigen 86)
- LY96 (lymphocyte antigen 96)
- NLRP10 (NLR family pyrin domain containing 10)
- NMI (N-myc and STAT interactor)
- PLSCR1 (phospholipid scramblase 1)
- PLSCR2 (phospholipid scramblase 2)
- POLR3B (RNA polymerase III subunit B)
- POLR3C (RNA polymerase III subunit C)
- POLR3D (RNA polymerase III subunit D)
- POLR3F (RNA polymerase III subunit F)
- POLR3G (RNA polymerase III subunit G)
- PRKCA (protein kinase C alpha)
- PTPN11 (protein tyrosine phosphatase non-receptor type 11)
- RALB (RAS like proto-oncogene B)
- RIOK3 (RIO kinase 3)
- RNF185 (ring finger protein 185)
- SASH1 (SAM and SH3 domain containing 1)
- SCIMP (SLP adaptor and CSK interacting membrane protein)
- SH2D1B (SH2 domain containing 1B)
- SIGLEC16 (sialic acid binding Ig like lectin 16 (gene/pseudogene))
- SLC15A4 (solute carrier family 15 member 4)
- TASL (TLR adaptor interacting with endolysosomal SLC15A4)
- TLR8 (toll like receptor 8)
- TRIM56 (tripartite motif containing 56)
- ZDHHC4 (zDHHC palmitoyltransferase 4)
